Organism: Homo sapiens
Source: DSigDB
Evidence: text mining of abstracts

Genes named with it (5):
- GCG (glucagon): PMID 20299468, 22638549, 22638549, 22495587, 22495587
- INS (insulin): PMID 22232239, 23027538, 21307078, 21249617, 20299468, 20203153
- SLC2A2 (solute carrier family 2 member 2): PMID 20145981, 20739033, 23423722, 20564476, 23844903, 22829609
- SLC5A1 (solute carrier family 5 member 1): PMID 21712434, 22683689, 23249697, 22352425, 22352425, 22301059
- SLC5A4 (solute carrier family 5 member 4): PMID 21712434, 24761001, 21128592, 23249697, 24024129, 24973332

Compound: Phlorizin
